Gene set: GOBP_NEGATIVE_REGULATION_OF_CELL_CYCLE
Species: Homo sapiens
Database: MSigDB 2026.2.Hs, GO biological process
Description: negative regulation of cell cycle
Exact source: GO:0045786

Members (382):
TSNAX, RB1, BLM, SLFN11, ALOX15B, E2F1, BIRC5, AURKC, DTL, INCENP, TMEM67, PLK3, CDT1, MAPK12, PDIK1L, MAD1L1, ZFP36L2, TELO2, ATF2, WEE1, RFC4, RBL2, NABP1, RFC5, ZFP36L1,
TRIAP1, TNKS, TPR, BABAM1, MIR873, ETS1, MIR638, BTG3, BAZ1B, CDK5RAP1, SCRIB, BUB3, DGKZ, CACNB4, JADE1, BRIP1, NUF2, PTPRK, ZNRF4, FZR1, TTK, TRIM37, GFI1B, MYO16, MIR134,
RFC3, GPER1, AVEN, IK, TERF1, TOM1L1, RPS27L, PML, PTPN3, MRNIP, MRE11, VPS4A, MIIP, TOM1L2, BRCA2, SUSD2, MAD2L2, FBXO6, PINX1, RPA2, KAT2B, RBX1, MIR195, TSPYL2, GPNMB,
DUSP1, RRP8, INHBA, DONSON, NUPR1, BRD4, DCUN1D3, BRD7, CHEK1, DTX3L, LYN, DOT1L, ATF5, GATA3, CUL1, MACROH2A1, IPO7, KLF4, DYNLRB2, MIR424, DYNLRB1, AURKB, PRP4K, KLHL22, TMSB4X,
PPP1R13B, USP28, ESPL1, H2AX, SAXO6, RHNO1, FAM107A, TP53BP1, TIPRL, NABP2, NPM1, HOXC9, PRMT2, ACVR1, RAD50, TIPIN, BUB1, ZWILCH, DBF4, CREB3, FANCD2, BMP7, CDKN2B, PPP1R10, GPR132,
KNL1, DYNC1I2, CDK2AP2, CDC20, SMARCA5, HASPIN, INTS3, WAPL, CDKN2D, GMNN, MIR19B1, BRINP3, FOXC1, RBM46, SKP1, SIPA1, TICRR, WDR76, GEN1, DYNC1H1, GNB1L, ABRAXAS1, SUV39H1, DNA2, NPPC,
MUC1, ETAA1, DMRT1, TP53BP2, NLRP2B, MIR21, DSP, TEX14, CDK6, BMP2, RGCC, MIR503, STK38, TFDP3, TRIR, ZC3H12D, IER3, STK35, RFPL1, POC5, TAOK1, PABIR1, DUX4, FHL1, ZFYVE19,
CDKN1C, BRSK1, BRCA1, CLSPN, NANOS2, CTNNB1, GAS1, TRIM39, KANK2, MDC1, CDK1, CDKN1B, LATS1, CDKN1A, RAD1, DYNC1I1, BRINP2, UFL1, CHMP2A, MIR15B, RINT1, APBB2, GPR15LG, RFC2, RBM14,
CDC6, BUB1B, TAF6, PKD2, IL10, MIR133A1, ZBTB17, HECA, ATRX, MAP3K20, RNF167, CDKN2A, TTI1, CCL2, FOXN3, CCAR2, TSC22D2, BCL6, ANGEL2, NUPR2, CHEK2, HUS1B, UIMC1, BRINP1, BARD1,
NEK1, CHFR, HORMAD1, CDC14B, MIR29B1, E2F8, FBXO4, SETMAR, CDCA8, ZNF655, MIR15A, RBBP8, NHERF1, PARP9, XRCC3, PTEN, MIR16-1, NDC80, TENT5B, ERCC6, MIR26A1, DYNLL1, RPS6KA2, MIR10A, CDC7,
SKA1, RAD21, TFAP4, SIRT1, RPA4, PLK1, TERF2, FBXO43, LILRB1, SPC25, CCNB1, ZW10, HEXIM2, NEK11, KIF25, NME6, NEK2, RBL1, MEIOC, CDK5RAP3, KNTC1, SPC24, TP53, MIR193A, MAD2L1,
MAD2L1BP, NR4A1, ZNF207, DYNC1LI1, TRIP13, ZNF830, BABAM2, SKA3, PRAP1, SOX2, YTHDC2, ATM, RAD9A, RAD17, CEBPA, TRIM35, CDC45, APC, TIMELESS, IPO5, MIR137, CLOCK, ANAPC15, NUDT6, RAD51,
TOPBP1, CEP63, CDC5L, HORMAD2, DAB2IP, GTPBP4, CHMP4C, HUS1, NOP53, CCND1, MIR29A, INCA1, USP44, HINFP, TAOK3, PKMYT1, HPGD, LCMT1, CDC73, FEM1B, TNF, NBN, TP53I13, WAC, PRPF19,
TGFB1, BMP4, BRCC3, HLA-G, NAE1, CDK2, MUS81, CENPF, MIR30C2, MIR29C, SDE2, THAP5, APBB1, DLG1, PRKDC, DYNLT3, DYNLL2, HOXD10, INTS7, TAOK2, ATR, MOS, CDK5RAP2, NAA10, INHA,
SPDL1, RFWD3, RHOB, CCNF, MIR133B, MBTPS1, DACT1, FBXO5, TTI2, MIR362, E2F7, EME1, FOXO4, MIR451A, KAT2A, CRY1, EME2, HTRA2, INIP, MEN1, CRLF3, ATRIP, RAD9B, CENATAC, EIF2AK4,
ZWINT, RUNX3, FZD3, FBXO31, DYNLT1, MIR892B, LATS2
